Organism: Xenopus laevis
Source: Gene Ontology annotations
Aspect: molecular function
Evidence codes: IEA electronic annotation

Genes annotated directly: enables, IEA (30):
csf1.S csf3.L csf3.S flt3lg.S ifnl1.S ifnl2.L ifnl4.L ifnl5.L ifnl9.L il10.L il10.S il11.S il16.L il17bl.S il17c.L il17c.S il17d.S il1b.S il26.L lefty1.L lefty1.S lif.L mstn.L mstn.S nampt.L
nampt.S ndp.L ndp.S thpo.L thpo.S

Further genes annotated to more specific terms (16):
- cxcl8a.2.S (C-X-C motif chemokine ligand 8a gene 2 S homeolog)
- ccl4.L (C-C motif chemokine ligand 4 L homeolog)
- cxcl12.L (C-X-C motif chemokine ligand 12 L homeolog)
- cxcl10.S (C-X-C motif chemokine ligand 10 S homeolog)
- cxcl8a.2.L (C-X-C motif chemokine ligand 8a gene 2 L homeolog)
- cxcl12.S (C-X-C motif chemokine ligand 12 S homeolog)
- cxcl2.S (C-X-C motif chemokine ligand 2 S homeolog)
- cxcl14.L (chemokine (C-X-C motif) ligand 14 L homeolog)
- cxcl13.L (C-X-C motif chemokine ligand 13 L homeolog)
- cxcl8b.2.L (C-X-C motif chemokine ligand 8b gene 2 L homeolog)
- cxcl8a.L (C-X-C motif chemokine ligand 8a gene 1 L homeolog)
- cxcl8a.S (C-X-C motif chemokine ligand 8a gene 1 S homeolog)
- cxcl8b.S (C-X-C motif chemokine ligand 8b gene 1 S homeolog)
- cxcl10.L (C-X-C motif chemokine ligand 10 L homeolog)
- ccl20.L (C-C motif chemokine ligand 20 L homeolog)
- ccl5.L (chemokine (C-C motif) ligand 5 L homeolog)

GO term: cytokine activity
The activity of a soluble extracellular gene product that interacts with a receptor to effect a change in the activity of the receptor to control the survival, growth, differentiation and effector function of tissues and cells.
Identifier: GO:0005125
Parent terms: is a receptor ligand activity
Child terms with annotated genes: chemokine activity (16)
